# ZNRF3-IT1

Organism: Homo sapiens
Source: Enrichr library lncHUB lncRNA Co-Expression
Set type: genes whose expression correlates most with the named gene across public RNA-seq samples
Resource: https://amp.pharm.mssm.edu/lnchub/

Genes (100):
AAK1, ADAM20, ADAM32, ANKRD61, APOOL, ARL13A, ATRX, BRWD3, C11orf65, C3orf49, CD200R1L, CDR1, CHORDC1, CLDN20, DIAPH2, DIP2C-AS1, EEA1, ELK4, ETDC, FSIP2, GCNT7, GDAP2, GLIPR1L1, GPCPD1, GPR21,
GPR52, GPR82, HAPSTR1, INO80D, KCNRG, KDM7A, KMT2C, KMT2E, LCOR, LIN7C, LPP, MTRNR2L3, MTRNR2L4, NFAT5, NME9, OCLM, OR10A2, OR10A5, OR11H1, OR11H12, OR1L6, OR2AG1, OR2D2, OR2D3, OR51F2,
OR52B6, OR6A2, PBOV1, PHC3, PLCB4, PLEKHA3, POU2F1, POU5F2, PROX2, PRSS48, PUS7L, RBM41, RC3H1, RLIM, SCML1, SHPRH, SLX4IP, SPATA12, SPATA31G1, SPDYE1, SPDYE16, SPDYE5, SPIN2A, TAB3, TAS2R13,
TAS2R3, TAS2R30, TAS2R39, TAS2R4, TAS2R50, TMPPE, TNRC6B, TYW5, UBE3D, UBN2, USF3, VMA21, XIAP, ZBTB20, ZNF283, ZNF417, ZNF460, ZNF587B, ZNF674, ZNF717, ZNF782, ZNF81, ZNF841, ZNF852, ZNF891
